GO term: positive regulation of skeletal muscle fiber differentiation
Species: Xenopus tropicalis
Database: Gene Ontology annotations
Description: Any process that activates or increases the frequency, rate or extent of skeletal muscle fiber differentiation.
Identifier: GO:1902811
Synonyms: up regulation of skeletal muscle fiber differentiation; up-regulation of skeletal muscle fiber differentiation; upregulation of skeletal muscle fiber differentiation
Parent terms: is a positive regulation of myotube differentiation; is a regulation of skeletal muscle fiber differentiation; is a positive regulation of skeletal muscle cell differentiation
Regulates: positively regulates skeletal muscle fiber differentiation
Aspect: biological process
Evidence codes: ISS sequence or structural similarity

Genes annotated directly (1):
- rbm24 (RNA binding motif protein 24): acts upstream of or within, ISS
